Organism: Bos taurus
Source: Gene Ontology annotations
Aspect: biological process
Evidence codes: IEA electronic annotation

Genes annotated directly (3):
- GBA1 (glucosylceramidase beta 1): involved in, IEA
- PRKCD (protein kinase C delta): involved in, IEA
- SMPD1 (sphingomyelin phosphodiesterase 1): involved in, IEA

GO term: termination of signal transduction
The signaling process in which signal transduction is brought to an end rather than being reversibly modulated.
Identifier: GO:0023021
Parent terms: is a negative regulation of signal transduction
